# Crizotinib

Organism: Homo sapiens
Source: Harmonizome dataset LINCS KinomeScan Kinase Inhibitor Targets
Set type: small molecule
Association: kinase-small molecule associations by percent inhibition of kinase by small molecule
Measurement: chemical bioactivity

Genes (97):
PIP5K1A, MAPK7, SLK, NTRK1, CDK11B, LCK, NTRK2, MAP3K3, BMPR1B, INSR, EPHB1, EPHB6, CSF1R, EPHA8, EPHA7, MUSK, AURKB, LTK, MST1R, INSRR, DDR1, NTRK3, BMP2K, SRC, ACVR1,
MAP4K5, EPHA6, NUAK1, TAOK2, IGF1R, EPHA1, ABL2, IRAK3, ULK1, TEK, ROS1, PTK2B, TAOK1, DCLK2, CDK7, BLK, TAOK3, EPHA2, DMPK, EPHA5, DCLK1, FER, MERTK, TNNI3K, FES,
LIMK1, TNK2, AURKA, STK35, TESK1, AURKC, RIOK1, COQ8B, RIOK3, SBK3, PIP4K2B, ROCK1, TGFBR1, ANKK1, MAP3K1, TIE1, LIMK2, TYRO3, MAP4K1, ULK2, EPHB4, RIPK1, AXL, CDKL2, NUAK2,
PAK3, TXK, SBK1, EPHA4, MET, NEK9, NEK7, FGR, TNK1, MARK3, FLT3, ROCK2, RIPK4, ALK, TBK1, CAMKK2, ULK3, ACVR1B, DYRK2, MAP3K13, SYK, FYN
